negative regulation of cytoplasmic translation (GO:2000766)
Drosophila melanogaster, FlyEnrichr library GO Biological Process GeneRIF

Set type: genes linked to the term through PubMed papers that mention both

Genes (15):
- ap (apterous)
- CecA1 (Cecropin A1)
- dx (deltex)
- fz (frizzled)
- hh (hedgehog)
- Hrs (Hepatocyte growth factor regulated tyrosine kinase substrate)
- htt (huntingtin)
- lncRNA:Hsromega (Heat shock RNA omega)
- N (Notch)
- Nmnat (Nicotinamide mononucleotide adenylyltransferase)
- Pink1 (PTEN-induced putative kinase 1)
- shrb (shrub)
- Sxl (Sex lethal)
- tim (timeless)
- Tis11 (Tis11 zinc finger protein)
